PMC3669416-pone.0064838.s001.xls-mHTT-AR AR
Homo sapiens, Enrichr library Rummagene transcription factors

Study: PMC3669416
Set type: gene sets mined from supplementary tables of open-access papers
Resource: https://rummagene.com/

Genes (278):
ACTC1 ADD1 AIFM1 AKAP8L AKT1 ANTKMT ANXA7 AR ARRB2 ATF2 ATM ATXN7 AURKB BARD1 BCL2L1 BCL3 BCL6 BID BIRC2 BIRC5 BIRC8 BRD4 CALM1 CASP8 CBL
CCNA1 CCND1 CDC20 CDC27 CDC37 CDK1 CDK7 CDK8 CDKN1A CDKN2A CFLAR CHAF1A CHEK1 CMTM6 COBLL1 COPS5 CREB1 CREBBP CSK CSN2 CTBP1 CTDP1 CTNNB1 DAXX DCTN2
DEAF1 DGCR8 DNMT1 DST E4F1 EEF1A1 EEF1A1P5 EEF2 EHMT1 EID1 EIF2AK2 EIF2S1 EP300 EPS15 ERCC6 ESR1 EZR FADD FAS FKBP3 FN1 FOS FOXO3 FOXO4 FTH1
GABBR2 GATA1 GTF2B GTF2F1 H2AX H4C1 H4C11 H4C12 H4C13 H4C14 H4C15 H4C16 H4C2 H4C3 H4C4 H4C5 H4C6 H4C8 H4C9 HCFC1 HDAC1 HDAC2 HDAC3 HDAC5 HDAC7
HDAC9 HEY2 HGS HIF1A HIPK2 HMGB1 HNF4A HNRNPK HSP90AA1 HSP90AA4P HSPA1A HSPA5 HSPA8 HSPB1 ING1 INSIG2 IRF1 IRF9 JUN KARS1 KAT2A KAT2B KAT7 KDM1A KDM5A
KIAA0408 KLF10 KLF5 KMT2A KPNA2 KPNB1 MAFK MAPK1 MAPK14 MAPK3 MBD3 MDM2 MECOM MECP2 MED17 MORF4L1 MSH2 MSH6 MTA2 MYOD1 NCOA3 NCOA6 NCOR2 NDRG1 NEDD8
NFYA NLK NONO NOP53 NPM1 NR0B2 NR1H4 NR4A1 ORC6 OTUB1 PABPC4 PDIA3 PHF1 PIN1 PLD2 PNP POLA1 POLR2A POLR2B POU5F1 POU5F1B PRKCI PRKCZ PRKDC PRKN
PRMT3 PRPF40A PSMD12 PSMD4 RAI1 RALBP1 RASA1 RB1 RB1CC1 RBBP4 RBBP7 REL RELB RPA1 RPL5 RPS15A RPS3 RPS6KA1 RUVBL2 RXRA RYK SAP25 SAP30 SET SETD7
SETDB1 SETSIP SF1 SF3B1 SFN SIN3A SIN3B SIRT1 SKIL SKP2 SMAD1 SMAD2 SMAD3 SMARCA2 SMARCA4 SMARCB1 SMARCC1 SMARCC2 SMARCE1 SNURF SP1 SPTBN1 SRC SREBF2 SRRM1
SRRM2 STK11 STUB1 SUB1 SUMO1 SUMO2 SUMO3 SUZ12 TADA3 TAF1C TAF4 TAF6 TAF9 TCF3 TERF2 TFCP2 THRA TLE1 TNFRSF1A TNIP2 TOLLIP TOP1 TOP2A TP53 TRABD
TRADD TRAF6 TRIM24 TRIM32 TRIP13 TRIP4 TRMT11 TRRAP UBC UBE4B UBTF UHRF2 USF1 USP11 UTP3 VDR VIM WDR48 WDR5 XIAP YWHAE YWHAZ YY1 ZCCHC10 ZMYM2
ZNF24 ZNF639 ZWINT
